# CSDE1 (cold shock domain containing E1)

Organism: Homo sapiens
Source: TransmiR v3, ChIP-seq

Level 1: binding at a predicted promoter (30):
hsa-mir-10401, hsa-mir-106b, hsa-mir-12136, hsa-mir-1244-1, hsa-mir-23a, hsa-mir-24-2, hsa-mir-25, hsa-mir-27a, hsa-mir-3124, hsa-mir-3143, hsa-mir-3198-2, hsa-mir-339, hsa-mir-3648-1, hsa-mir-3691, hsa-mir-4263, hsa-mir-4642, hsa-mir-4750, hsa-mir-4757, hsa-mir-5087, hsa-mir-555, hsa-mir-564, hsa-mir-6077, hsa-mir-6719, hsa-mir-6721, hsa-mir-6724-1,
hsa-mir-6724-3, hsa-mir-6751, hsa-mir-6833, hsa-mir-8089, hsa-mir-93

Level 2: binding at a promoter supported by high-throughput data (28):
- hsa-mir-1180
- hsa-mir-1236
- hsa-mir-1322
- hsa-mir-3140
- hsa-mir-3165
- hsa-mir-3652
- hsa-mir-3654
- hsa-mir-3677
- hsa-mir-4452
- hsa-mir-4453
- hsa-mir-4653
- hsa-mir-4706
- hsa-mir-4727
- hsa-mir-4730
- hsa-mir-4745
- hsa-mir-5187
- hsa-mir-609
- hsa-mir-6733
- hsa-mir-6766
- hsa-mir-6790
- hsa-mir-6800
- hsa-mir-6801
- hsa-mir-6816
- hsa-mir-6866
- hsa-mir-6885
- hsa-mir-92b
- hsa-mir-940
- hsa-mir-943
